Organism: Macaca mulatta
Source: Gene Ontology annotations
Aspect: biological process
Evidence codes: IEA electronic annotation

Genes annotated directly (3):
- NIPBL (NIPBL cohesin loading factor): involved in, IEA
- STRA6 (signaling receptor and transporter of retinol STRA6): involved in, IEA
- WNT7A (Wnt family member 7A): involved in, IEA

GO term: uterus morphogenesis
The process in which anatomical structures of the uterus are generated and organized.
Identifier: GO:0061038
Parent terms: is a developmental process involved in reproduction; is a animal organ morphogenesis; part of uterus development
